GO term: monoatomic ion transport
Species: Candida parapsilosis CDC317
Database: Gene Ontology annotations
Description: The directed movement of a monoatomic ion into, out of or within a cell, or between cells, by means of some agent such as a transporter or pore. Monatomic ions (also called simple ions) are ions consisting of exactly one atom.
Identifier: GO:0006811
Parent terms: is a transport
Child terms with annotated genes: monoatomic cation transport (63); monoatomic anion transport (6); monoatomic ion transmembrane transport (48)
Aspect: biological process
Evidence codes: IEA electronic annotation

Genes annotated directly: acts upstream of or within, IEA (5):
- FET33 (putative oxidoreductase)
- FET3
- CPAR2_603590 (uncharacterized protein)
- CCH1 (Cch1p)
- CPAR2_803540 (uncharacterized protein)

Further genes annotated to more specific terms (67):
CPAR2_806720, PMA1, CPAR2_407570, PMC1, CPAR2_212610, VMA10, TRK1, VCX1, FLC2, VPH1, ATP1, VMA13, ZRT2, FTH2, ENA2, VMA4, MNR2, CPAR2_500760, CPAR2_806710, CPAR2_806120, CPAR2_501340, ALR1, PMR1, ATP2, NHX1,
POR1, ZRT1, MID1, CPAR2_101870, CPAR2_202660, VMA7, GEF2, CTR1, CPAR2_403020, VMA11, CPAR2_204940, VMA2, CPAR2_600020, SMF3, CPAR2_108090, atp9, CPAR2_407780, CPAR2_212100, SMF12, TFP1, CRP1, CPAR2_503090, CUP5, CPAR2_203490, CPAR2_209670,
CTR2, FRP2, MRS2, CNH1, CCC2, FTR1, CPAR2_212080, STV1, HAK1, CPAR2_805630, CPAR2_200240, FRP1, CPAR2_601040, CPAR2_406420, TOK1, VMA5, CPAR2_402330
